Organism: Rattus norvegicus
Source: Gene Ontology annotations
Aspect: biological process
Evidence codes: IBA biological aspect of ancestor; IEA electronic annotation; ISO sequence orthology

Genes annotated directly (2):
- Dkc1 (dyskerin pseudouridine synthase 1): involved in, IBA
- Parn (poly(A)-specific ribonuclease): involved in, IEA; ISO

GO term: box H/ACA sno(s)RNA 3'-end processing
Any process involved in forming the mature 3' end of a box H/ACA RNA molecule.
Identifier: GO:0000495
Synonyms: box H/ACA RNA 3' end processing
Parent terms: is a sno(s)RNA 3'-end processing; is a box H/ACA sno(s)RNA processing
